Gene set: left-right
Species: Caenorhabditis elegans
Database: WormEnrichr library Anatomy AutoRIF
Set type: genes linked to the term through PubMed papers that mention both

Genes (77):
ama-1, apx-1, cav-1, cav-2, cdh-4, ceh-36, cha-1, che-1, che-6, cng-3, cog-1, daf-19, die-1, dpy-13, dpy-19, egl-19, egl-20, egl-43, fozi-1, gcy-1, gcy-14, gcy-19, gcy-22, gcy-4, gcy-5,
gcy-6, gcy-7, goa-1, gpa-16, gpr-1, gpr-2, hlh-16, hse-5, inx-19, lag-2, lim-6, lin-11, lin-12, lin-14, lin-3, lin-41, lin-44, lin-49, lin-5, lit-1, lsy-12, lsy-13, lsy-2, lsy-22, lsy-27,
mab-5, mex-5, mex-6, mig-13, mig-21, ngn-1, nhr-67, nsy-1, nsy-4, nsy-7, olrn-1, osm-5, ptp-3, sdn-1, skn-1, tax-2, tax-4, tir-1, unc-130, unc-2, unc-37, unc-40, unc-43, unc-5, unc-6,
unc-73, vab-1
